Organism: Mus musculus
Source: DoRothEA, low-confidence levels D and E
Confidence scale: A (highest, curated) to E (lowest, predicted from motifs or co-expression)

Confidence E, positive mode of regulation (537):
1700066M21Rik, 1700113H08Rik, 4930550C14Rik, 9130008F23Rik, Abcc2, Abcg5, Abhd3, Abi3bp, Acot10, Acot9, Acta2, Actr1b, Add1, Adgrv1, Adh1, Adh7, Agpat5, Agr2, Agr3, Agt, Akain1, Als2, Amn, Anapc1, Anks1,
Ano9, Arhgef38, Arl14, Armcx6, Asb18, Ascc1, Atg5, Atoh1, Atp2c2, Atp5f1e, Atp5pf, Atp6v0a4, B4galnt2, B4galt3, Baz2b, Bcar3, Bcl2l14, Bkgd, Bltp2, Bmx, Bpnt1, Btbd7, C1qtnf1, Calcr, Carnmt1,
Casp8, Ccdc14, Ccdc172, Ccdc187, Ccdc27, Ccdc62, Ccno, Cd4, Cdh19, Cdhr1, Cdk8, Cdkal1, Cdx2, Cep152, Cep295, Cep70, Cep85, Cep85l, Cfap44, Cga, Chdh, Chst8, Cldn17, Cldn18, Cldn8,
Cltrn, Cnr1, Cntn5, Coch, Col14a1, Col4a6, Col6a5, Commd6, Cox7b2, Cpeb1, Cps1, Crls1, Csde1, Csn3, Cst7, Cstf3, Ctss, Cxadr, Cyp24a1, D630039A03Rik, Dbx1, Dcaf6, Dcbld1, Dcps, Dct,
Dctn1, Ddost, Dennd1a, Dennd5b, Depdc1a, Dgcr8, Dip2b, Dlc1, Dmbt1, Dnajb14, Dnajc1, Drd4, Dst, Eda, Edem2, Eef1akmt1, Eef2, Efcab6, Eif4b, Eif4enif1, Elapor1, Elmo3, Elp4, Emc1, Eny2,
Epha10, Erbb4, Erg, Esco2, Esd, Esrp1, Esrp2, Etnk1, Evx1, Fabp2, Fam169a, Fance, Fgd3, Fgfr3, Fgr, Fiz1, Fndc3a, Foxa1, Foxa2, Foxa3, Foxp2, Fra10ac1, Frat2, Frmd6, Fscn1,
Fxyd3, Gadl1, Galnt14, Gar1, Garnl3, Gdf5, Gdpd3, Gfral, Ggt6, Ghr, Gjb1, Gjb6, Glis2, Glis3, Glo1, Glyatl3, Gmpr2, Gng13, Gphn, Gphr, Gpx8, Grap2, Grhl2, Gria4, Gsk3b,
Gsto2, Gtpbp8, Guca2b, Guf1, Gulp1, H2-Eb2, Has1, Hdac1, Hdac9, Heca, Hesx1, Hnf1b, Hnf4a, Hnf4g, Hook1, Hook2, Hoxb13, Hoxc12, Hpdl, Hrh1, Hsd17b11, Hsd17b6, I830077J02Rik, Il13ra2, Il1f10,
Inpp1, Inpp5j, Ints3, Irag1, Irx5, Itga7, Itgam, Katnbl1, Kcnmb2, Kctd20, Kdf1, Kdm1b, Kif12, Kif21a, Kif2a, Klhl12, Klhl9, Klrk1, Krt24, Krt6a, Krt6b, Krtap5-2, Krtcap3, L3mbtl3, Lama1,
Lancl1, Large2, Lhx6, Lhx8, Llgl2, Lmo3, Lrig3, Lrrc26, Lrriq3, Lztfl1, Man2b2, Map3k7, Map4k4, Map9, Mapk3, Mapkap1, Mapre2, Marchf9, Marveld3, Mbtd1, Mcm3ap, Mdga2, Meig1, Misp3, Mmp9,
Morf4l2, Mrgpra1, Mrgpra2a, Mrgpra2b, Mrgpra3, Mrgpra4, Mrgpra6, Mrgpra9, Mrgprb1, Mrgprb2, Mrgprb3, Mrgprb4, Mrgprb5, Mrgprb8, Mrgprd, Mrgprx1, Mrgprx2, Mrpl11, Mrrf, Ms4a14, Ms4a8a, Mst1r, Mthfr, Mtmr4, Mtus2,
Myc, Mycbp2, Myf6, Mylk, Myo1h, Myo7a, Myrip, Naa60, Nap1l2, Nbeal1, Ncoa3, Nedd4l, Nedd8, Nemf, Neurl1a, Nexn, Nfkbiz, Ngly1, Nherf4, Nkx2-2, Nme9, Nrp2, Nt5c2, Ocrl, Or10ag2,
Or10ag54, Or10ag55, Or10ag56, Or10ag57, Or13a1, Or5b12, Or5b12b, Or5l13, Or5l14, Or5t17, Or5t5, Or5t9, Or7e173, Or7e174, Or7e175, Or7e176, Or7e177, Or7g16, Or7g20, Or7g27, Or7g28, Or7g29, Or8g17, Or8g18, Or8g19,
Or8g20, Or8g21, Or8g22, Or8g23, Or8g26, Or8g27, Or8g28, Or8g30, Or8g32, Or8g34, Oscar, Ovol1, Ovol2, Oxr1, Pak2, Palld, Pank2, Parp1, Pate4, Patj, Pcdhb19, Pdc, Pdcl2, Pdgfc, Pdilt,
Pfkfb4, Pgk1, Phf20l1, Phlpp1, Phlpp2, Pigb, Pigc, Pik3cb, Pik3r1, Pim3, Plekha5, Plekhs1, Plxdc2, Plxna4, Pm20d2, Poli, Pou2f1, Ppp1r1b, Ppp1r3a, Ppp2r1b, Prmt8, Prr15l, Prss16, Psme3ip1, Psmg4,
Pth, Pthlh, Ptk6, Pxdc1, Qtman, R3hcc1, Rab17, Rab26, Rab27b, Rab7, Rabgap1l, Rabggta, Rag1, Rai14, Rangrf, Rap1gap, Rapgef6, Rbbp8, Rbbp8nl, Rbfox2, Rbm17, Rbm26, Rbmxl2, Rc3h2, Rchy1,
Rftn2, Rfxank, Rgcc, Rgs4, Rnase12, Rnf223, Rnf43, Robo1, Rpl21, Ryr2, S100a4, Sack1e, Scai, Scn1a, Scn3b, Sec23a, Sema3e, Septin7, Serinc1, Serpinb9, Serpinb9b, Serpinb9c, Serpinb9d, Serpinb9e, Serpinb9f,
Serpinb9g, Serpinb9h, Serpinc1, Sgsm3, Sh2d4b, Sh3bp5, Sh3d19, Shkbp1, Shld1, Six1, Slc10a2, Slc11a1, Slc12a1, Slc12a6, Slc12a8, Slc1a3, Slc25a10, Slc2a2, Slc35c1, Slc38a10, Slc3a1, Slc48a1, Slc4a1ap, Slc6a4, Slc7a2,
Slc9a2, Slitrk2, Smad1, Smc6, Smg6, Smim15, Smndc1, Smyd3, Sntg1, Snx30, Sp8, Spaca3, Spaca4, Spata13, Spink8, Spry1, Sptlc2, Srbd1, Srgap2, Ssmem1, St18, Stam, Stambpl1, Stard10, Stmn2,
Strip1, Sult1c1, Suox, Supt20, Tac1, Tacc2, Taok1, Tas2r138, Tax1bp1, Tbc1d20, Tbc1d30, Tbck, Tcim, Tesmin, Tex38, Tfdp2, Tgif1, Tm4sf5, Tmbim1, Tmc4, Tmem106a, Tmem125, Tmem232, Tmem238l, Tmem247,
Tmprss3, Tmtc1, Tnip1, Tnks, Tnrc6c, Tomm7, Tpst2, Trio, Trpc3, Ttc6, Ubr2, Ubr3, Ugt2a3, Usp30, Usp40, Usp54, Utrn, Vangl2, Veph1, Vezt, Vwa2, Vwc2l, Vwf, Wdr47, Wdtc1,
Wfdc11, Xkr6, Xpc, Yap1, Zar1l, Zc3h18, Zfand4, Zfp524, Zfp65, Zfp78, Zfr2, Zmynd8

Transcription factor: Mnx1 (motor neuron and pancreas homeobox 1)
